negative regulation of neuron maturation
Mus musculus, Gene Ontology annotations

Any process that stops, prevents, or reduces the frequency, rate or extent of neuron maturation.

Identifier: GO:0014043
Synonyms: down regulation of neuron maturation; down-regulation of neuron maturation; downregulation of neuron maturation
Parent terms: is a regulation of neuron maturation; is a negative regulation of cell maturation
Regulates: negatively regulates neuron maturation
Child terms with annotated genes: negative regulation of neuron remodeling (1)
Aspect: biological process
Evidence codes: IDA direct assay; IGI genetic interaction; IMP mutant phenotype; ISO sequence orthology

Genes annotated directly (5):
- Ednrb (endothelin receptor type B): involved in, IDA PMID:10021336
- Gsk3b (glycogen synthase kinase 3 beta): acts upstream of or within, IGI with Tbx6 PMID:23015435; IGI with Dleu2 PMID:23015435; IGI with Ngf PMID:23015435
- Mir133b (microRNA 133b): acts upstream of or within, IDA PMID:17656374; IMP PMID:17656374
- Nox1 (NADPH oxidase 1): involved in, ISO
- Tbx6 (T-box 6): acts upstream of or within, IGI with Dleu2 PMID:23015435; IGI with Gsk3a PMID:23015435; IGI with Ngf PMID:23015435

Further genes annotated to more specific terms (1):
- Bcl11a (BCL11 transcription factor A)
